Organism: Mus musculus
Source: miEAA, miRBase Family precursor

microRNAs (4):
mmu-mir-29c, mmu-mir-29a, mmu-mir-29b-1, mmu-mir-29b-2

microRNA set: mir-29
